# CHD1 (chromodomain helicase DNA binding protein 1) (part 4 of 4)

Organism: Homo sapiens
Source: TFLink, small- and large-scale evidence

Targets, continued:
SIVA1, SIX1, SIX2, SIX3, SIX4, SIX5, SIX6, SKA1, SKA2, SKA3, SKAP1, SKAP2, SKI, SKIC2, SKIC3, SKIC8, SKIDA1, SKIL, SKOR2, SKP1, SKP2, SLAIN1, SLAIN2, SLBP, SLC10A3,
SLC10A7, SLC11A2, SLC12A1, SLC12A2, SLC12A3, SLC12A4, SLC12A5, SLC12A6, SLC12A7, SLC12A8, SLC12A9, SLC13A3, SLC14A2, SLC15A3, SLC15A4, SLC16A1, SLC16A10, SLC16A11, SLC16A12, SLC16A13, SLC16A2, SLC16A3, SLC16A5, SLC16A6, SLC16A7,
SLC16A9, SLC17A5, SLC17A6, SLC17A7, SLC18A2, SLC18A3, SLC18B1, SLC19A1, SLC19A2, SLC19A3, SLC1A1, SLC1A3, SLC1A4, SLC1A5, SLC1A6, SLC20A1, SLC20A2, SLC22A11, SLC22A15, SLC22A17, SLC22A23, SLC22A3, SLC22A4, SLC22A5, SLC23A2,
SLC24A1, SLC24A2, SLC24A3, SLC24A4, SLC25A1, SLC25A10, SLC25A11, SLC25A12, SLC25A13, SLC25A14, SLC25A15, SLC25A16, SLC25A17, SLC25A18, SLC25A19, SLC25A20, SLC25A21, SLC25A22, SLC25A23, SLC25A24, SLC25A25, SLC25A26, SLC25A27, SLC25A28, SLC25A29,
SLC25A3, SLC25A30, SLC25A32, SLC25A35, SLC25A36, SLC25A37, SLC25A38, SLC25A39, SLC25A4, SLC25A40, SLC25A42, SLC25A43, SLC25A44, SLC25A45, SLC25A48, SLC25A5, SLC25A51, SLC25A6, SLC26A1, SLC26A10P, SLC26A11, SLC26A2, SLC26A3, SLC26A4, SLC26A5,
SLC26A6, SLC26A8, SLC27A1, SLC27A2, SLC27A3, SLC27A4, SLC27A5, SLC27A6, SLC29A1, SLC29A2, SLC29A3, SLC2A1, SLC2A11, SLC2A12, SLC2A13, SLC2A14, SLC2A3, SLC2A4, SLC2A4RG, SLC2A6, SLC2A8, SLC30A1, SLC30A2, SLC30A3, SLC30A4,
SLC30A5, SLC30A6, SLC30A7, SLC30A9, SLC31A1, SLC31A2, SLC33A1, SLC33A2, SLC34A3, SLC35A2, SLC35A3, SLC35A4, SLC35A5, SLC35B1, SLC35B2, SLC35B3, SLC35B4, SLC35C1, SLC35D1, SLC35D2, SLC35D3, SLC35D4, SLC35E1, SLC35E2A, SLC35E2B,
SLC35E3, SLC35E4, SLC35F1, SLC35F2, SLC35F3, SLC35F5, SLC35F6, SLC35G1, SLC35G2, SLC35G6, SLC35H1, SLC36A1, SLC36A4, SLC37A1, SLC37A2, SLC37A3, SLC38A1, SLC38A10, SLC38A11, SLC38A12, SLC38A2, SLC38A4, SLC38A5, SLC38A6, SLC38A7,
SLC38A9, SLC39A1, SLC39A10, SLC39A11, SLC39A13, SLC39A14, SLC39A3, SLC39A4, SLC39A6, SLC39A7, SLC39A8, SLC39A9, SLC3A2, SLC40A1, SLC41A1, SLC41A2, SLC41A3, SLC43A1, SLC43A2, SLC44A1, SLC44A2, SLC44A3, SLC44A4, SLC45A3, SLC46A1,
SLC46A2, SLC48A1, SLC49A3, SLC49A4, SLC4A10, SLC4A11, SLC4A1AP, SLC4A2, SLC4A3, SLC4A4, SLC4A7, SLC4A8, SLC50A1, SLC51A, SLC52A2, SLC5A3, SLC5A5, SLC5A6, SLC60A1, SLC60A2, SLC61A1, SLC66A1, SLC66A2, SLC66A3, SLC67A1,
SLC67A1-AS, SLC67A2, SLC6A1, SLC6A12, SLC6A13, SLC6A15, SLC6A3, SLC6A4, SLC6A6, SLC6A8, SLC6A9, SLC71A1, SLC71A2, SLC75A1, SLC7A1, SLC7A11, SLC7A13, SLC7A2, SLC7A5, SLC7A6, SLC7A6OS, SLC7A7, SLC7A8, SLC8A2, SLC8A3,
SLC8B1, SLC9A1, SLC9A2, SLC9A3, SLC9A5, SLC9A6, SLC9A7, SLC9A8, SLC9B1, SLC9B2, SLC9D1, SLCO3A1, SLCO4A1, SLCO5A1, SLF1, SLF2, SLFN11, SLFN12, SLFN12L, SLFN13, SLFN5, SLIRP, SLIRP-OT1, SLIT1, SLIT2,
SLIT3, SLITRK1, SLITRK2, SLITRK3, SLITRK4, SLITRK5, SLK, SLMAP, SLPI, SLTM, SLU7, SLURP2, SLX4, SLX4IP, SLX9, SMAD1, SMAD2, SMAD3, SMAD4, SMAD5, SMAD6, SMAD7, SMAGP, SMAP1, SMAP2,
SMARCA1, SMARCA2, SMARCA4, SMARCA5, SMARCAD1, SMARCAL1, SMARCB1, SMARCC1, SMARCC2, SMARCD1, SMARCD2, SMARCD3, SMARCE1, SMC1A, SMC2, SMC3, SMC4, SMC5, SMC6, SMCHD1, SMCO4, SMCR8, SMDT1, SMG1, SMG5,
SMG6, SMG7, SMG8, SMG9, SMIM1, SMIM10, SMIM10L1, SMIM12, SMIM13, SMIM14, SMIM15, SMIM19, SMIM20, SMIM22, SMIM23, SMIM24, SMIM26, SMIM30, SMIM32, SMIM43, SMIM5, SMIM7, SMIM8, SMKR1, SMNDC1,
SMO, SMOC1, SMPD1, SMPD2, SMPD3, SMPD4, SMPDL3A, SMPDL3B, SMS, SMTN, SMTNL2, SMU1, SMUG1, SMURF1, SMURF2, SMYD2, SMYD3, SMYD5, SNAI1, SNAI2, SNAI3, SNAP23, SNAP25, SNAP29, SNAP47,
SNAP91, SNAPC1, SNAPC2, SNAPC3, SNAPC4, SNAPC5, SNCA, SNCAIP, SNCB, SND1, SNF8, SNN, SNORC, SNPH, SNRK, SNRNP200, SNRNP25, SNRNP27, SNRNP35, SNRNP40, SNRNP48, SNRNP70, SNRPA, SNRPA1, SNRPB,
SNRPB2, SNRPC, SNRPD1, SNRPD2, SNRPD3, SNRPE, SNRPF, SNRPG, SNRPN, SNTA1, SNTB1, SNTB2, SNTG1, SNTG2, SNU13, SNUPN, SNURF, SNW1, SNX1, SNX10, SNX11, SNX13, SNX14, SNX15, SNX16,
SNX17, SNX18, SNX19, SNX21, SNX24, SNX25, SNX27, SNX29, SNX3, SNX30, SNX33, SNX4, SNX5, SNX6, SNX7, SNX8, SNX9, SOAT1, SOBP, SOCS1, SOCS2, SOCS3, SOCS4, SOCS5, SOCS6,
SOCS7, SOD1, SOD2, SOD3, SOHLH1, SOHLH2, SON, SORBS1, SORBS2, SORBS3, SORCS1, SORCS2, SORCS3, SORD, SORT1, SOS1, SOS2, SOST, SOWAHB, SOWAHC, SOWAHD, SOX1, SOX11, SOX12, SOX13,
SOX14, SOX15, SOX17, SOX18, SOX2, SOX21, SOX30, SOX5, SOX6, SOX7, SOX8, SOX9, SP1, SP100, SP110, SP140, SP140L, SP2, SP3, SP4, SP5, SP6, SP7, SP8, SP9,
SPA17, SPACA5, SPACA6, SPACA9, SPAG1, SPAG16, SPAG17, SPAG4, SPAG5, SPAG6, SPAG7, SPAG8, SPAG9, SPARC, SPARCL1, SPART, SPAST, SPATA1, SPATA12, SPATA13, SPATA17, SPATA18, SPATA2, SPATA20, SPATA24,
SPATA25, SPATA2L, SPATA32, SPATA33, SPATA4, SPATA6, SPATA7, SPATC1L, SPATS2, SPATS2L, SPC24, SPC25, SPCS1, SPCS2, SPCS3, SPDL1, SPDYC, SPECC1, SPECC1L, SPEF2, SPEG, SPEN, SPESP1, SPG11, SPG21,
SPG7, SPHK1, SPHK2, SPHKAP, SPICE1, SPIDR, SPIN1, SPIN2B, SPIN3, SPIN4, SPINDOC, SPINK2, SPINK9, SPINT1, SPINT2, SPIRE1, SPIRE2, SPMIP1, SPMIP4, SPMIP5, SPN, SPNS1, SPNS2, SPOCD1, SPOCK1,
SPOCK3, SPON1, SPON2, SPOP, SPOPL, SPOUT1, SPP1, SPPL2A, SPPL2B, SPPL3, SPR, SPRED1, SPRED2, SPRED3, SPRING, SPRTN, SPRY1, SPRY2, SPRY4, SPRYD3, SPRYD4, SPSB1, SPSB2, SPSB3, SPSB4,
SPTA1, SPTAN1, SPTB, SPTBN1, SPTBN2, SPTBN4, SPTBN5, SPTLC1, SPTLC2, SPTSSA, SPTSSB, SPTY2D1, SPX, SQLE, SQSTM1, SRA1, SRBD1, SRC, SRCAP, SRCIN1, SRD5A1, SRD5A3, SREBF1, SREBF2, SREK1,
SREK1IP1, SRF, SRFBP1, SRGAP1, SRGAP2, SRGAP3, SRGN, SRI, SRM, SRMS, SRP14, SRP19, SRP54, SRP68, SRP72, SRP9, SRPK1, SRPK2, SRPRA, SRPRB, SRPX, SRR, SRRD, SRRM1, SRRM2,
SRRM3, SRRM4, SRRM5, SRRT, SRSF1, SRSF10, SRSF11, SRSF2, SRSF3, SRSF4, SRSF5, SRSF6, SRSF7, SRSF8, SRSF9, SRXN1, SS18, SS18L1, SS18L2, SSB, SSBP1, SSBP2, SSBP3, SSBP4, SSC4D,
SSC5D, SSH1, SSH2, SSH3, SSMEM1, SSNA1, SSPN, SSPOP, SSR2, SSR3, SSR4, SSRP1, SST, SSTR1, SSTR5, SSU72, SSX2IP, ST13, ST20, ST3GAL1, ST3GAL2, ST3GAL3, ST3GAL4, ST3GAL5, ST3GAL6,
ST6GAL1, ST6GAL2, ST6GALNAC2, ST6GALNAC4, ST6GALNAC5, ST6GALNAC6, ST7, ST7L, ST8SIA1, ST8SIA2, ST8SIA5, ST8SIA6, STAB1, STAC, STAC2, STAG1, STAG2, STAG3, STAM, STAM2, STAMBP, STAP2, STARD10, STARD13, STARD3,
STARD3NL, STARD4, STARD5, STARD6, STARD7, STARD9, STAT1, STAT2, STAT3, STAT4, STAT5A, STAT5B, STAT6, STAU1, STAU2, STC1, STC2, STEAP1B, STEAP2, STEAP3, STEAP4, STEEP1, STIL, STIM1, STIM2,
STIMATE, STIMATE-MUSTN1, STING1, STIP1, STK10, STK11, STK11IP, STK16, STK17A, STK17B, STK24, STK25, STK26, STK3, STK32A, STK32B, STK32C, STK33, STK35, STK36, STK38, STK38L, STK39, STK4, STK40,
STKLD1, STMN1, STMN2, STMN3, STMP1, STN1, STOM, STOML1, STOML2, STON2, STOX1, STOX2, STPG1, STPG2, STPG3, STRA6, STRADA, STRADB, STRAP, STRBP, STRIP1, STRIP2, STRN, STRN3, STRN4,
STT3A, STT3B, STUB1, STUM, STX10, STX11, STX12, STX16, STX16-NPEPL1, STX17, STX18, STX19, STX1A, STX1B, STX3, STX4, STX5, STX6, STX8, STXBP1, STXBP2, STXBP3, STXBP4, STXBP5, STXBP5L,
STXBP6, STYK1, STYX, STYXL1, SUB1, SUCLA2, SUCLG1, SUCLG2, SUCO, SUDS3, SUFU, SUGCT, SUGP1, SUGP2, SUGT1, SULF1, SULF2, SULT6B1, SUMF1, SUMF2, SUMO1, SUMO2, SUMO3, SUN1, SUN2,
SUOX, SUPT16H, SUPT20H, SUPT3H, SUPT4H1, SUPT5H, SUPT6H, SUPT7L, SUPV3L1, SURF1, SURF2, SURF4, SURF6, SUSD1, SUSD4, SUSD5, SUSD6, SUV39H1, SUV39H2, SUZ12, SV2A, SV2B, SV2C, SVBP, SVEP1,
SVIL, SVIP, SWAP70, SWI5, SWSAP1, SWT1, SYAP1, SYBU, SYCE2, SYCE3, SYCP2, SYCP2L, SYDE1, SYDE2, SYF2, SYK, SYMPK, SYN1, SYN2, SYN3, SYNC, SYNCRIP, SYNDIG1, SYNE1, SYNE2,
SYNE4, SYNGAP1, SYNGR1, SYNGR2, SYNGR3, SYNGR4, SYNJ1, SYNJ2, SYNJ2BP, SYNJ2BP-COX16, SYNPO2, SYNRG, SYP, SYPL1, SYPL2, SYS1, SYS1-DBNDD2, SYT1, SYT10, SYT11, SYT12, SYT14, SYT16, SYT17, SYT2,
SYT3, SYT4, SYT5, SYT6, SYT7, SYT8, SYTL1, SYTL2, SYTL3, SYTL4, SYVN1, SZRD1, SZT2, TAB1, TAB2, TAC1, TACC1, TACC2, TACC3, TACO1, TACR1, TACSTD2, TADA1, TADA3, TAF1,
TAF10, TAF11, TAF12, TAF13, TAF15, TAF1A, TAF1B, TAF1C, TAF1D, TAF2, TAF3, TAF4, TAF4B, TAF5, TAF5L, TAF6, TAF6L, TAF7, TAF8, TAF9, TAF9B, TAFA2, TAFA3, TAFAZZIN, TAGLN,
TAGLN2, TAGLN3, TAL1, TALDO1, TAMALIN, TAMM41, TANC1, TANGO2, TANGO6, TANK, TAOK1, TAOK2, TAOK3, TAP1, TAP2, TAPBP, TAPBPL, TAPT1, TARBP2, TARDBP, TARS1, TARS2, TAS1R1, TAS1R3, TAS2R1,
TAS2R14, TASOR, TASOR2, TASP1, TATDN1, TATDN2, TATDN3, TAX1BP1, TAX1BP3, TBC1D1, TBC1D10A, TBC1D10B, TBC1D12, TBC1D13, TBC1D14, TBC1D15, TBC1D16, TBC1D17, TBC1D19, TBC1D2, TBC1D20, TBC1D22A, TBC1D22B, TBC1D23, TBC1D24,
TBC1D25, TBC1D2B, TBC1D30, TBC1D31, TBC1D32, TBC1D4, TBC1D5, TBC1D7, TBC1D8, TBC1D9, TBC1D9B, TBCB, TBCC, TBCCD1, TBCD, TBCE, TBCEL, TBCK, TBK1, TBKBP1, TBL1X, TBL1XR1, TBL1Y, TBL2, TBL3,
TBP, TBPL1, TBR1, TBX1, TBX10, TBX15, TBX18, TBX19, TBX2, TBX20, TBX21, TBX3, TBX4, TBX5, TBX6, TBXA2R, TBXAS1, TBXT, TC2N, TCAF1, TCAIM, TCEA1, TCEA2, TCEA3, TCEAL1,
TCEAL4, TCEAL9, TCEANC, TCEANC2, TCERG1, TCERG1L, TCF12, TCF19, TCF24, TCF25, TCF3, TCF4, TCF7, TCF7L1, TCF7L2, TCFL5, TCHP, TCIM, TCIRG1, TCL1A, TCOF1, TCP1, TCP11, TCP11L1, TCP11L2,
TCTA, TCTN1, TCTN2, TCTN3, TDG, TDH, TDP1, TDP2, TDRD3, TDRD7, TDRKH, TDRP, TEAD1, TEAD2, TEAD3, TEAD4, TEC, TECPR1, TECPR2, TECR, TEDC1, TEDC2, TEF, TEFM, TEKT2,
TEKT3, TEKT5, TEKTIP1, TELO2, TEN1, TENM2, TENM3, TENM4, TENT2, TENT4A, TENT4B, TENT5A, TENT5B, TENT5C, TEP1, TEPSIN, TERF1, TERF2, TERF2IP, TERT, TESC, TESK1, TESK2, TESMIN, TET1,
TET2, TET3, TEX10, TEX14, TEX2, TEX22, TEX261, TEX264, TEX29, TEX30, TEX38, TEX52, TEX55, TEX56P, TEX9, TF, TFAM, TFAP2A, TFAP2B, TFAP2C, TFAP4, TFB1M, TFB2M, TFCP2, TFCP2L1,
TFDP1, TFDP2, TFE3, TFEB, TFG, TFIP11, TFPI, TFPI2, TFPT, TFR2, TFRC, TGDS, TGFA, TGFB1, TGFB1I1, TGFB2, TGFB3, TGFBI, TGFBR1, TGFBR3, TGFBRAP1, TGIF1, TGIF2, TGIF2-RAB5IF, TGM2,
TGM5, TGOLN2, TGS1, THADA, THAP1, THAP10, THAP11, THAP12, THAP2, THAP4, THAP5, THAP6, THAP7, THAP8, THAP9, THBD, THBS1, THBS3, THBS4, THEM4, THEM5, THEM6, THG1L, THNSL1, THOC1,
THOC2, THOC3, THOC5, THOC6, THOC7, THOP1, THPO, THRAP3, THRB, THSD4, THSD8, THTPA, THUMPD2, THUMPD3, THY1, THYN1, TIA1, TIAL1, TIAM1, TIAM2, TICAM1, TICAM2, TICRR, TIE1, TIFA,
TIGAR, TIGD1, TIGD2, TIGD3, TIGD4, TIGD5, TIGD6, TIGD7, TIMCC, TIMELESS, TIMM10, TIMM10B, TIMM13, TIMM17A, TIMM17B, TIMM21, TIMM22, TIMM23, TIMM29, TIMM44, TIMM50, TIMM8B, TIMM9, TIMMDC1, TIMP1,
TIMP2, TIMP3, TIMP4, TINAGL1, TINCR, TINF2, TIPARP, TIPE1, TIPE2, TIPIN, TIPRL, TIRAP, TJAP1, TJP1, TJP2, TJP3, TK1, TK2, TKFC, TKT, TLCD1, TLCD2, TLCD3A, TLCD3B, TLCD4,
TLCD4-RWDD3, TLCD5, TLDC2, TLE1, TLE2, TLE3, TLE4, TLE5, TLE6, TLE7, TLK1, TLK2, TLL1, TLL2, TLN1, TLN2, TLNRD1, TLR1, TLR10, TLR3, TLR5, TLR6, TLX1, TLX3, TM2D1,
TM2D2, TM2D3, TM4SF1, TM4SF19, TM6SF1, TM7SF2, TM7SF3, TM9SF1, TM9SF3, TM9SF4, TMA16, TMA7, TMBIM1, TMBIM4, TMBIM6, TMC4, TMC5, TMC6, TMC7, TMC8, TMCC1, TMCC2, TMCO1, TMCO4, TMCO6,
TMED1, TMED10, TMED2, TMED3, TMED4, TMED5, TMED7, TMED8, TMED9, TMEFF1, TMEFF2, TMEM100, TMEM101, TMEM102, TMEM105, TMEM106A, TMEM106B, TMEM106C, TMEM107, TMEM11, TMEM114, TMEM115, TMEM116, TMEM117, TMEM120A,
TMEM120B, TMEM121B, TMEM123, TMEM126A, TMEM126B, TMEM127, TMEM128, TMEM129, TMEM130, TMEM131, TMEM131L, TMEM132A, TMEM132B, TMEM132D, TMEM132E, TMEM134, TMEM135, TMEM138, TMEM141, TMEM143, TMEM144, TMEM145, TMEM147, TMEM14A, TMEM14B,
TMEM14C, TMEM150A, TMEM151B, TMEM154, TMEM156, TMEM158, TMEM160, TMEM161A, TMEM161B, TMEM163, TMEM164, TMEM165, TMEM167A, TMEM167B, TMEM168, TMEM169, TMEM17, TMEM170A, TMEM170B, TMEM171, TMEM175, TMEM177, TMEM178A, TMEM178B, TMEM179,
TMEM179B, TMEM18, TMEM182, TMEM183A, TMEM184A, TMEM184B, TMEM186, TMEM187, TMEM190, TMEM198, TMEM200A, TMEM200B, TMEM200C, TMEM203, TMEM205, TMEM208, TMEM209, TMEM210, TMEM214, TMEM215, TMEM216, TMEM217, TMEM218, TMEM219, TMEM220,
TMEM222, TMEM223, TMEM229A, TMEM229B, TMEM230, TMEM231, TMEM234, TMEM235, TMEM236, TMEM237, TMEM238, TMEM240, TMEM242, TMEM243, TMEM245, TMEM247, TMEM248, TMEM25, TMEM250, TMEM253, TMEM255B, TMEM256, TMEM256-PLSCR3, TMEM258, TMEM259,
TMEM26, TMEM260, TMEM263, TMEM266, TMEM267, TMEM268, TMEM271, TMEM273, TMEM275, TMEM33, TMEM35B, TMEM37, TMEM38A, TMEM38B, TMEM39A, TMEM39B, TMEM41A, TMEM41B, TMEM42, TMEM43, TMEM44, TMEM45A, TMEM47, TMEM50A, TMEM50B,
TMEM51, TMEM52, TMEM52B, TMEM53, TMEM54, TMEM59, TMEM60, TMEM62, TMEM63A, TMEM63B, TMEM64, TMEM65, TMEM67, TMEM68, TMEM69, TMEM70, TMEM74B, TMEM79, TMEM80, TMEM82, TMEM87A, TMEM87B, TMEM88, TMEM89, TMEM8B,
TMEM9, TMEM91, TMEM94, TMEM95, TMEM97, TMEM9B, TMF1, TMIE, TMLHE, TMOD1, TMOD2, TMOD3, TMPO, TMPPE, TMPRSS11D, TMPRSS12, TMPRSS2, TMSB10, TMSB4X, TMSB4Y, TMT1A, TMTC1, TMTC2, TMTC3, TMTC4,
TMUB2, TMX2, TMX3, TMX4, TNC, TNFAIP1, TNFAIP2, TNFAIP3, TNFAIP8, TNFRSF10A, TNFRSF10B, TNFRSF10D, TNFRSF11A, TNFRSF11B, TNFRSF12A, TNFRSF13C, TNFRSF14, TNFRSF19, TNFRSF1A, TNFRSF1B, TNFRSF21, TNFRSF25, TNFRSF8, TNFSF13, TNFSF9,
TNIK, TNIP1, TNIP2, TNK1, TNK2, TNKS, TNKS2, TNNC1, TNNC2, TNNI1, TNNI2, TNNI3, TNNI3K, TNPO1, TNPO2, TNPO3, TNRC18, TNRC6A, TNRC6B, TNRC6C, TNS1, TNS2, TNS3, TNS4, TNXB,
TOB1, TOB2, TOE1, TOGARAM1, TOGARAM2, TOLLIP, TOM1L2, TOMM20, TOMM20L, TOMM22, TOMM34, TOMM40, TOMM40L, TOMM5, TOMM6, TOMM7, TOMM70, TONSL, TOP1, TOP1MT, TOP2A, TOP2B, TOP3A, TOP3B, TOP6BL,
TOPBP1, TOPORS, TOR1A, TOR1AIP1, TOR1AIP2, TOR1B, TOR2A, TOR3A, TOR4A, TOX, TOX2, TOX3, TOX4, TP53, TP53BP1, TP53BP2, TP53I13, TP53I3, TP53INP1, TP53INP2, TP53RK, TP53TG5, TP73, TPBG, TPCN2,
TPD52, TPD52L1, TPD52L2, TPGS1, TPGS2, TPI1, TPM1, TPM2, TPM3, TPM4, TPMT, TPP1, TPP2, TPPP3, TPR, TPRA1, TPRG1, TPRG1L, TPRKB, TPRN, TPST1, TPT1, TPX2, TRA2A, TRA2B,
TRABD, TRABD2A, TRABD2B, TRADD, TRAF1, TRAF2, TRAF3, TRAF3IP2, TRAF4, TRAF5, TRAF6, TRAF7, TRAFD1, TRAJ27, TRAJ28, TRAJ32, TRAJ33, TRAJ35, TRAJ48, TRAJ53, TRAJ54, TRAJ56, TRAJ57, TRAJ59, TRAK1,
TRAK2, TRAM1, TRAM2, TRANK1, TRAP1, TRAPPC1, TRAPPC10, TRAPPC11, TRAPPC12, TRAPPC13, TRAPPC14, TRAPPC2, TRAPPC2B, TRAPPC2L, TRAPPC3, TRAPPC4, TRAPPC5, TRAPPC6A, TRAPPC6B, TRAPPC8, TRAPPC9, TRBJ2-1, TRBJ2-2, TRBJ2-2P, TRBJ2-3,
TRBJ2-4, TRBJ2-5, TRBJ2-6, TRBJ2-7, TRBV16, TRBV19, TRBV27, TRBV5-1, TRDMT1, TREH, TREML4, TRERF1, TREX1, TREX2, TRHDE, TRHR, TRIAP1, TRIB1, TRIB2, TRIB3, TRIL, TRIM11, TRIM13, TRIM14, TRIM16,
TRIM17, TRIM2, TRIM22, TRIM23, TRIM24, TRIM25, TRIM26, TRIM27, TRIM28, TRIM3, TRIM32, TRIM33, TRIM35, TRIM36, TRIM37, TRIM39, TRIM4, TRIM41, TRIM44, TRIM45, TRIM46, TRIM47, TRIM52, TRIM55, TRIM56,
TRIM59, TRIM6, TRIM6-TRIM34, TRIM62, TRIM65, TRIM66, TRIM67, TRIM68, TRIM69, TRIM7, TRIM71, TRIM8, TRIO, TRIOBP, TRIP10, TRIP11, TRIP12, TRIP13, TRIP4, TRIP6, TRIQK, TRIR, TRIT1, TRMO, TRMT1,
TRMT10C, TRMT11, TRMT112, TRMT13, TRMT1L, TRMT2A, TRMT44, TRMT5, TRMT6, TRMT61A, TRMT61B, TRMT9B, TRMU, TRNAU1AP, TRNP1, TRNT1, TRO, TROAP, TRPC1, TRPC3, TRPC4, TRPC4AP, TRPM2, TRPM3, TRPM4,
TRPM6, TRPM7, TRPS1, TRPT1, TRPV1, TRPV4, TRRAP, TRUB1, TRUB2, TSACC, TSC1, TSC2, TSC22D1, TSC22D2, TSC22D3, TSC22D4, TSEN15, TSEN2, TSEN34, TSEN54, TSFM, TSG101, TSGA10, TSHR, TSHZ1,
TSHZ3, TSKS, TSKU, TSLIG1, TSLIG2, TSLIG3A, TSLIG3B, TSLIG3C, TSLP, TSN, TSNARE1, TSNAX, TSNAX-DISC1, TSNAXIP1, TSPAN1, TSPAN10, TSPAN11, TSPAN12, TSPAN14, TSPAN15, TSPAN17, TSPAN18, TSPAN2, TSPAN3, TSPAN31,
TSPAN32, TSPAN33, TSPAN4, TSPAN5, TSPAN7, TSPAN9, TSPEAR, TSPO, TSPOAP1, TSPYL1, TSPYL2, TSPYL4, TSR1, TSR2, TSR3, TSSC4, TSSK3, TSSK6, TST, TSTD2, TSTD3P, TTBK1, TTBK2, TTC1, TTC12,
TTC13, TTC14, TTC16, TTC17, TTC19, TTC21A, TTC21B, TTC23, TTC27, TTC28, TTC3, TTC31, TTC32, TTC33, TTC36, TTC38, TTC39A, TTC39B, TTC39C, TTC4, TTC5, TTC6, TTC7A, TTC8, TTC9,
TTC9C, TTF1, TTF2, TTI1, TTI2, TTK, TTL, TTLL1, TTLL11, TTLL12, TTLL13, TTLL3, TTLL4, TTLL5, TTLL6, TTLL7, TTLL8, TTLL9, TTPA, TTPAL, TTYH1, TTYH2, TTYH3, TUB, TUBA1A,
TUBA1B, TUBA1C, TUBA4A, TUBA4B, TUBB, TUBB2A, TUBB2B, TUBB3, TUBB4A, TUBB4B, TUBB6, TUBB8, TUBD1, TUBE1, TUBG1, TUBG2, TUBGCP2, TUBGCP3, TUBGCP4, TUBGCP5, TUBGCP6, TUFM, TUFT1, TULP2, TULP3,
TULP4, TUNAR, TUSC1, TUSC2, TUT1, TUT4, TUT7, TVP23B, TWF1, TWF2, TWIST1, TWIST2, TWNK, TWSG1, TXLNA, TXLNG, TXN, TXN2, TXNDC11, TXNDC12, TXNDC15, TXNDC16, TXNDC17, TXNDC2, TXNDC5,
TXNDC9, TXNIP, TXNL1, TXNL4A, TXNL4B, TXNRD1, TXNRD2, TXNRD3, TYK2, TYMP, TYMS, TYRO3, TYROBP, TYSND1, TYW1, TYW1B, TYW2, TYW3, TYW5, TZMP1, U2AF1L4, U2AF2, U2SURP, UACA, UAP1,
UAP1L1, UBA1, UBA2, UBA3, UBA5, UBA52, UBA6, UBAC1, UBAC2, UBALD1, UBALD2, UBAP1, UBAP2, UBAP2L, UBASH3A, UBASH3B, UBB, UBC, UBE2A, UBE2B, UBE2C, UBE2D1, UBE2D2, UBE2D3, UBE2D4,
UBE2E1, UBE2E2, UBE2E3, UBE2F-SCLY, UBE2G1, UBE2G2, UBE2H, UBE2I, UBE2J1, UBE2J2, UBE2K, UBE2L3, UBE2L5, UBE2L6, UBE2M, UBE2N, UBE2O, UBE2Q1, UBE2Q2, UBE2R2, UBE2S, UBE2T, UBE2V1, UBE2V2, UBE2W,
UBE2Z, UBE3A, UBE3B, UBE3C, UBE3D, UBE4A, UBE4B, UBFD1, UBIAD1, UBL3, UBL4A, UBL5, UBL7, UBLCP1, UBN1, UBN2, UBP1, UBQLN1, UBQLN2, UBQLN4, UBR1, UBR2, UBR3, UBR4, UBR5,
UBR7, UBTD1, UBTD2, UBTF, UBXN1, UBXN10, UBXN11, UBXN2A, UBXN2B, UBXN4, UBXN6, UBXN7, UBXN8, UCHL1, UCHL3, UCHL5, UCK1, UCK2, UCKL1, UCN2, UCP1, UCP2, UEVLD, UFC1, UFD1,
UFL1, UFM1, UFSP1, UFSP2, UGCG, UGDH, UGGT1, UGGT2, UGP2, UGT1A5, UGT2B7, UGT3A1, UGT3A2, UGT8, UHMK1, UHRF1, UHRF2, UIMC1, ULBP1, ULK1, ULK2, ULK3, ULK4, UMAD1, UMOD,
UMODL1, UMPS, UNC119, UNC119B, UNC13A, UNC13B, UNC13D, UNC45A, UNC50, UNC5A, UNC5B, UNC5C, UNC5D, UNC79, UNC80, UNC93B1, UNCX, UNG, UNK, UNKL, UPF1, UPF2, UPF3A, UPF3B, UPK2,
UPK3A, UPK3B, UPK3BL1, UPP1, UPP2, UPRT, UQCC1, UQCC2, UQCC3, UQCC4, UQCC5, UQCC6, UQCR10, UQCR11, UQCRB, UQCRC1, UQCRC2, UQCRFS1, UQCRH, UQCRQ, URB1, URB2, URGCP, URGCP-MRPS24, URM1,
UROD, UROS, USB1, USE1, USF1, USF2, USF3, USH1G, USHBP1, USO1, USP1, USP10, USP11, USP12, USP13, USP14, USP15, USP18, USP19, USP2, USP20, USP21, USP22, USP24, USP25,
USP28, USP3, USP30, USP31, USP32, USP33, USP34, USP35, USP36, USP37, USP38, USP39, USP4, USP40, USP42, USP43, USP44, USP45, USP46, USP47, USP48, USP49, USP5, USP51, USP53,
USP54, USP7, USP8, USP9X, USPL1, UST, UTP11, UTP14A, UTP15, UTP18, UTP23, UTP25, UTP3, UTP4, UTP6, UTRN, UTS2, UTS2B, UVRAG, UVSSA, UXS1, UXT, VAC14, VAMP1, VAMP2,
VAMP3, VAMP4, VAMP8, VANGL1, VANGL2, VAPA, VAPB, VARS1, VARS2, VASH1, VASH2, VASN, VASP, VAT1, VAV2, VAV3, VAX1, VAX2, VCAN, VCF1, VCF2, VCP, VCPIP1, VCPKMT, VDAC1,
VDAC2, VDAC3, VDR, VEGFA, VEGFB, VEGFC, VENTX, VEPH1, VEZF1, VEZT, VGF, VGLL2, VGLL3, VGLL4, VHL, VILL, VIM, VIPAS39, VIPR1, VIPR2, VIRMA, VKORC1, VKORC1L1, VLDLR, VMA12,
VMA22, VMAC, VMP1, VNN3P, VOPP1, VPS11, VPS13B, VPS13C, VPS13D, VPS16, VPS18, VPS25, VPS26A, VPS26B, VPS26C, VPS28, VPS29, VPS33A, VPS33B, VPS35, VPS35L, VPS36, VPS37A, VPS37B, VPS37C,
VPS37D, VPS39, VPS45, VPS4A, VPS4B, VPS51, VPS52, VPS53, VPS54, VPS72, VPS8, VPS9D1, VRK2, VRK3, VRTN, VSIG10, VSIG10L, VSIG2, VSIR, VSNL1, VSTM2A, VSTM2B, VSTM2L, VTA1, VTI1A,
VTI1B, VTN, VWA1, VWA3A, VWA5A, VWA5B2, VWA7, VWA8, VWC2, VWC2L, VWDE, VXN, WAC, WAPL, WARS1, WARS2, WAS, WASF1, WASF2, WASHC2A, WASHC2C, WASHC4, WASHC5, WASL, WBP1,
WBP11, WBP1L, WBP2, WBP2NL, WBP4, WDCP, WDFY1, WDFY2, WDFY3, WDHD1, WDPCP, WDR1, WDR11, WDR12, WDR13, WDR17, WDR18, WDR19, WDR20, WDR24, WDR25, WDR26, WDR27, WDR3, WDR31,
WDR33, WDR35, WDR36, WDR37, WDR38, WDR4, WDR41, WDR43, WDR44, WDR45, WDR45B, WDR46, WDR47, WDR48, WDR49, WDR5, WDR53, WDR54, WDR55, WDR59, WDR5B, WDR6, WDR62, WDR64, WDR7,
WDR70, WDR72, WDR73, WDR74, WDR75, WDR76, WDR77, WDR81, WDR82, WDR83, WDR83OS, WDR87, WDR89, WDR90, WDR91, WDR97, WDSUB1, WDTC1, WEE1, WFDC2, WFDC3, WFIKKN1, WFS1, WHAMM, WHR1,
WHRN, WIF1, WIPF1, WIPF2, WIPF3, WIPI1, WIPI2, WIZ, WLS, WNK1, WNK2, WNK3, WNK4, WNT1, WNT10A, WNT11, WNT2, WNT2B, WNT3, WNT4, WNT5A, WNT5B, WNT6, WNT7B, WNT9A,
WNT9B, WRAP53, WRAP73, WRNIP1, WSB1, WSB2, WSCD1, WSCD2, WT1, WTAP, WTIP, WWC1, WWC2, WWC3, WWP1, WWP2, WWTR1, XAB2, XAF1, XBP1, XDH, XIAP, XIRP2, XK, XKR4,
XKR5, XKR6, XKR9, XPA, XPC, XPNPEP1, XPNPEP3, XPO1, XPO4, XPO5, XPO6, XPO7, XPOT, XPR1, XRCC1, XRCC2, XRCC3, XRCC4, XRCC5, XRCC6, XRN1, XRN2, XRRA1, XTBD1, XXYLT1,
XYLB, XYLT1, XYLT2, YAE1, YAF2, YAP1, YARS1, YARS2, YBEY, YBX1, YBX2, YBX3, YDJC, YEATS2, YEATS4, YES1, YIF1A, YIF1B, YIPF2, YIPF3, YIPF4, YIPF5, YIPF6, YIPF7, YJEFN3,
YJU2, YJU2B, YKT6, YLPM1, YME1L1, YOD1, YPEL1, YPEL2, YPEL3, YPEL4, YPEL5, YRDC, YTHDC1, YTHDC2, YTHDF1, YTHDF2, YTHDF3, YWHAB, YWHAE, YWHAG, YWHAH, YWHAQ, YWHAZ, YY1, YY1AP1,
ZACN, ZAR1, ZAR1L, ZBED1, ZBED11, ZBED3, ZBED4, ZBED5, ZBED6, ZBED8, ZBED8L, ZBTB1, ZBTB10, ZBTB11, ZBTB12, ZBTB14, ZBTB16, ZBTB17, ZBTB18, ZBTB2, ZBTB20, ZBTB21, ZBTB22, ZBTB24, ZBTB25,
ZBTB26, ZBTB3, ZBTB33, ZBTB34, ZBTB35, ZBTB37, ZBTB38, ZBTB39, ZBTB4, ZBTB40, ZBTB41, ZBTB42, ZBTB43, ZBTB44, ZBTB45, ZBTB46, ZBTB47, ZBTB48, ZBTB49, ZBTB5, ZBTB6, ZBTB7A, ZBTB7B, ZBTB7C, ZBTB8A,
ZBTB8B, ZBTB9, ZC2HC1A, ZC2HC1C, ZC3H10, ZC3H11A, ZC3H11D, ZC3H12A, ZC3H12C, ZC3H13, ZC3H14, ZC3H15, ZC3H18, ZC3H3, ZC3H4, ZC3H6, ZC3H7A, ZC3H7B, ZC3HAV1, ZC3HAV1L, ZC3HC1, ZCCHC10, ZCCHC14, ZCCHC17, ZCCHC2,
ZCCHC24, ZCCHC3, ZCCHC4, ZCCHC7, ZCCHC8, ZCCHC9, ZCRB1, ZCWPW1, ZCWPW2, ZDBF2, ZDHHC12, ZDHHC13, ZDHHC14, ZDHHC16, ZDHHC17, ZDHHC18, ZDHHC19, ZDHHC2, ZDHHC20, ZDHHC21, ZDHHC22, ZDHHC23, ZDHHC24, ZDHHC3, ZDHHC4,
ZDHHC5, ZDHHC6, ZDHHC7, ZDHHC8, ZDHHC9, ZEB1, ZEB2, ZER1, ZFAND1, ZFAND2A, ZFAND2B, ZFAND3, ZFAND4, ZFAND5, ZFAND6, ZFAT, ZFC3H1, ZFHX2, ZFHX3, ZFHX4, ZFP1, ZFP14, ZFP28, ZFP30, ZFP36,
ZFP36L1, ZFP36L2, ZFP37, ZFP41, ZFP42, ZFP62, ZFP64, ZFP69, ZFP69B, ZFP82, ZFP90, ZFP91, ZFP91-CNTF, ZFPL1, ZFPM1, ZFPM2, ZFR, ZFTA, ZFTRAF1, ZFX, ZFY, ZFYVE1, ZFYVE16, ZFYVE19, ZFYVE21,
ZFYVE26, ZFYVE27, ZFYVE28, ZFYVE9, ZG16B, ZGPAT, ZGRF1, ZHX1, ZHX1-C8orf76, ZHX2, ZHX3, ZIC1, ZIC2, ZIC3, ZIC4, ZIC5, ZIK1, ZIM2, ZKSCAN1, ZKSCAN2, ZKSCAN3, ZKSCAN4, ZKSCAN5, ZKSCAN7, ZKSCAN8,
ZMAT3, ZMAT5, ZMIZ1, ZMIZ2, ZMPSTE24, ZMYM1, ZMYM2, ZMYM3, ZMYM4, ZMYM5, ZMYND10, ZMYND11, ZMYND12, ZMYND15, ZMYND19, ZMYND8, ZNF10, ZNF101, ZNF106, ZNF107, ZNF114, ZNF117, ZNF12, ZNF121, ZNF133,
ZNF134, ZNF138, ZNF140, ZNF141, ZNF142, ZNF143, ZNF146, ZNF148, ZNF16, ZNF160, ZNF165, ZNF169, ZNF17, ZNF174, ZNF175, ZNF177, ZNF18, ZNF180, ZNF181, ZNF182, ZNF184, ZNF189, ZNF195, ZNF197, ZNF2,
ZNF200, ZNF202, ZNF205, ZNF207, ZNF211, ZNF212, ZNF213, ZNF214, ZNF215, ZNF217, ZNF219, ZNF221, ZNF222, ZNF223, ZNF224, ZNF225, ZNF226, ZNF227, ZNF229, ZNF23, ZNF230, ZNF232, ZNF233, ZNF234, ZNF236,
ZNF239, ZNF24, ZNF248, ZNF25, ZNF250, ZNF251, ZNF253, ZNF254, ZNF260, ZNF263, ZNF264, ZNF266, ZNF267, ZNF274, ZNF276, ZNF277, ZNF280C, ZNF280D, ZNF281, ZNF282, ZNF283, ZNF284, ZNF292, ZNF296, ZNF3,
ZNF300, ZNF302, ZNF304, ZNF311, ZNF316, ZNF317, ZNF318, ZNF319, ZNF32, ZNF320, ZNF321P, ZNF322, ZNF324, ZNF324B, ZNF326, ZNF329, ZNF331, ZNF335, ZNF337, ZNF33A, ZNF33B, ZNF34, ZNF341, ZNF343, ZNF345,
ZNF346, ZNF347, ZNF35, ZNF350, ZNF354A, ZNF354B, ZNF358, ZNF362, ZNF367, ZNF383, ZNF384, ZNF385A, ZNF385B, ZNF385D, ZNF391, ZNF394, ZNF395, ZNF397, ZNF398, ZNF404, ZNF407, ZNF408, ZNF41, ZNF410, ZNF414,
ZNF416, ZNF418, ZNF419, ZNF420, ZNF423, ZNF425, ZNF426, ZNF428, ZNF429, ZNF43, ZNF430, ZNF431, ZNF432, ZNF436, ZNF438, ZNF440, ZNF441, ZNF444, ZNF445, ZNF446, ZNF449, ZNF45, ZNF451, ZNF460, ZNF461,
ZNF462, ZNF467, ZNF469, ZNF470, ZNF473, ZNF474, ZNF48, ZNF480, ZNF483, ZNF485, ZNF486, ZNF487, ZNF488, ZNF490, ZNF491, ZNF493, ZNF496, ZNF497, ZNF500, ZNF501, ZNF503, ZNF507, ZNF510, ZNF511, ZNF511-PRAP1,
ZNF512, ZNF512B, ZNF513, ZNF514, ZNF516, ZNF517, ZNF518A, ZNF521, ZNF524, ZNF525, ZNF526, ZNF527, ZNF528, ZNF529, ZNF530, ZNF532, ZNF536, ZNF540, ZNF541, ZNF544, ZNF546, ZNF547, ZNF548, ZNF549, ZNF551,
ZNF552, ZNF554, ZNF555, ZNF558, ZNF559, ZNF560, ZNF561, ZNF562, ZNF563, ZNF564, ZNF565, ZNF566, ZNF567, ZNF568, ZNF569, ZNF57, ZNF570, ZNF571, ZNF572, ZNF573, ZNF574, ZNF575, ZNF576, ZNF577, ZNF579,
ZNF580, ZNF581, ZNF582, ZNF584, ZNF585A, ZNF585B, ZNF586, ZNF587B, ZNF589, ZNF592, ZNF593, ZNF594, ZNF595, ZNF596, ZNF597, ZNF598, ZNF599, ZNF600, ZNF605, ZNF606, ZNF607, ZNF608, ZNF609, ZNF613, ZNF614,
ZNF615, ZNF616, ZNF618, ZNF619, ZNF620, ZNF621, ZNF622, ZNF623, ZNF625, ZNF625-ZNF20, ZNF626, ZNF627, ZNF628, ZNF629, ZNF638, ZNF639, ZNF641, ZNF644, ZNF646, ZNF649, ZNF652, ZNF653, ZNF654, ZNF655, ZNF66,
ZNF660, ZNF664, ZNF667, ZNF668, ZNF669, ZNF670, ZNF670-ZNF695, ZNF671, ZNF672, ZNF674, ZNF675, ZNF677, ZNF678, ZNF681, ZNF682, ZNF684, ZNF687, ZNF688, ZNF689, ZNF69, ZNF691, ZNF692, ZNF695, ZNF696, ZNF697,
ZNF699, ZNF7, ZNF70, ZNF700, ZNF701, ZNF703, ZNF704, ZNF706, ZNF707, ZNF708, ZNF709, ZNF71, ZNF710, ZNF717, ZNF721, ZNF736, ZNF738, ZNF74, ZNF740, ZNF746, ZNF747, ZNF749, ZNF75A, ZNF75D, ZNF76,
ZNF761, ZNF764, ZNF765, ZNF766, ZNF768, ZNF77, ZNF770, ZNF771, ZNF773, ZNF775, ZNF776, ZNF777, ZNF778, ZNF780A, ZNF780B, ZNF781, ZNF782, ZNF783, ZNF784, ZNF785, ZNF786, ZNF787, ZNF788P, ZNF789, ZNF79,
ZNF790, ZNF791, ZNF792, ZNF793, ZNF799, ZNF8, ZNF800, ZNF804A, ZNF804B, ZNF805, ZNF808, ZNF81, ZNF814, ZNF816, ZNF821, ZNF823, ZNF827, ZNF829, ZNF83, ZNF830, ZNF836, ZNF837, ZNF839, ZNF84, ZNF843,
ZNF845, ZNF846, ZNF85, ZNF850, ZNF852, ZNF853, ZNF860, ZNF862, ZNF865, ZNF875, ZNF878, ZNF880, ZNF891, ZNF91, ZNF92, ZNF93, ZNFX1, ZNHIT1, ZNHIT2, ZNHIT3, ZNHIT6, ZNRD2, ZNRF1, ZNRF2, ZNRF3,
ZP3, ZPLD1, ZPR1, ZRANB1, ZRANB2, ZRANB3, ZRSR2, ZSCAN10, ZSCAN12, ZSCAN16, ZSCAN18, ZSCAN2, ZSCAN21, ZSCAN22, ZSCAN23, ZSCAN25, ZSCAN26, ZSCAN29, ZSCAN30, ZSCAN31, ZSCAN32, ZSCAN5A, ZSCAN9, ZSWIM1, ZSWIM3,
ZSWIM4, ZSWIM6, ZSWIM7, ZSWIM8, ZSWIM9, ZWILCH, ZWINT, ZXDC, ZYG11A, ZYG11B, ZYX, ZZEF1, ZZZ3
